Organism: Homo sapiens
Source: Harmonizome dataset DGIdb Drug Targets 2026
Set type: drug
Association: protein-drug associations by data aggregation and curation
Measurement: association by data aggregation

Genes (22):
CYP1A1 KCNE1 GFER PRL NFKB1 HRH1 CHRM5 CHRM4 MPHOSPH8 PPARD CHRM2 CHRM3 CHRM1 HTT BAZ2B DRD1 CBX1 ATXN2 CYP1A2 CYP2D6 AR EHMT2

Gene set: PROMETHAZINE HYDROCHLORIDE
Link: https://dgidb.org/results?searchType=drug&searchTerms=PROMETHAZINE HYDROCHLORIDE
